negative regulation of serotonin secretion
Rattus norvegicus, Gene Ontology annotations

Any process that stops, prevents, or reduces the frequency, rate or extent of the regulated release of serotonin.

Identifier: GO:0014063
Synonyms: down regulation of serotonin secretion; down-regulation of serotonin secretion; downregulation of serotonin secretion
Parent terms: is a regulation of serotonin secretion; is a negative regulation of monoatomic ion transport; is a negative regulation of secretion by cell
Regulates: negatively regulates serotonin secretion
Aspect: biological process
Evidence codes: IMP mutant phenotype; ISO sequence orthology; ISS sequence or structural similarity

Genes annotated directly (6):
- Htr7 (5-hydroxytryptamine receptor 7): involved in, IMP PMID:15260125
- Maob (monoamine oxidase B): involved in, IMP PMID:12175458
- Hrh3 (histamine receptor H3): involved in, IMP PMID:15470136
- Htr1b (5-hydroxytryptamine receptor 1B): involved in, ISS; ISO
- Cd300a (Cd300a molecule): acts upstream of or within, ISO
- Cnr1 (cannabinoid receptor 1): involved in, IMP PMID:30217553
